# QIK (salt inducible kinase 2)

Organism: Homo sapiens
Source: KEA3, The Kinase Library library
Content: substrates predicted from peptide-array kinase motifs

Predicted substrates (835):
PRKAR2A, ULK1, ARHGAP22, PCTP, CDC26, KCNJ16, THEMIS, BCOR, TLK1, GLI1, GALNT2, TP53I11, PI4KA, KIDINS220, TERT, ESR2, TP53BP1, BUD13, POM121C, SENP7, KCNJ3, CYS1, DMXL1, ACOT8, LYL1,
CASP9, PRR14, REM2, CREB1, RELCH, TRIM17, NADK, CDCA2, DNAJC7, SCN5A, CAMK2A, C2CD2, PPP6R3, CAVIN2, ARHGAP30, FAM91A1, ARHGAP6, PAPOLG, CGN, ARFGAP2, ADCY6, ORC1, DDX28, PRRC2A, ASH1L,
CRTC2, LARP1, MAP3K2, PKP3, RGPD4, ABL1, CNKSR3, HNRNPCL3, CCDC88A, CDC5L, MAP2, YJU2B, REEP1, GATA6, PDZD2, MTMR3, PLEKHG3, IER2, REEP3, KIF7, KANK1, PYGO2, PRR5, KCNQ2, ZFC3H1,
PLEKHA5, RASGRP2, CCDC18, CDCA5, COBLL1, SREBF1, SLC9A3, RGL2, PRM2, RIPOR3, CDK5R1, ARHGEF17, PDCD4, NSMCE4A, OTOP3, PALM2AKAP2, ARHGAP45, ICE1, KCNQ3, NCAPH, SLC2A13, KIAA1217, HECW2, NHS, THEMIS2,
RAI14, PPP1R13L, RNF157, TP53RK, SLC24A2, H2BC3, SH3RF1, TP53BP2, DTX1, PDE3B, FHOD3, NAV1, EDC4, FYTTD1, KANSL1L, ARHGEF12, HDAC4, KLC3, ARPC5, KCNK3, RAB11FIP2, ARHGAP27, DGKZ, RAPGEF2, AURKB,
CDC27, RAB29, RBM15, FOXO1, GAS2L1, LEMD2, ATAD2, HIPK2, MAP1S, CLASP2, SON, SHROOM2, RAB11FIP1, AHNAK, CCT3, DCLRE1A, USP31, CEP85L, STAR, CUX1, MELK, YWHAB, GPATCH8, PITPNM1, UVSSA,
HNRNPCL4, MORC3, HNRNPCL2, CHERP, HCN1, CIC, RACGAP1, GIT1, PLEKHH2, LTF, GRIN1, KCTD20, RGL1, KMT2D, PPFIBP1, PTPDC1, PRRT3, NGFR, APBB2, EXPH5, MAP3K7, MAP3K11, DSP, MMP14, RANBP1,
ADRB2, EIF3M, IL2RA, SCN8A, LRP1, LZTS1, POM121, WEE1, PTPN5, MARCHF7, DEF6, CDK12, PIK3R4, GLCCI1, PKP1, RGPD6, PRXL2B, RAPH1, NEDD4, LYSMD1, RIMS2, SHANK2, RGPD2, SRSF2, SRSF1,
FGD6, PDE11A, PKD2, PIP5K1A, RPS6, RAP1B, LMO7, PTPN13, TMEM200A, RARG, STARD13, MAST4, DHX15, DDX3X, PRICKLE2, CXCR4, MYH11, TDP1, KCNA5, TJP2, CNN1, ARHGAP11A, BSN, MAST3, CRYBG3,
AKAP11, SPHK2, PDE3A, TRPV4, RRP1B, KLC4, CBY1, PPP1R12B, SLC45A4, NPR1, KIF13B, NCAPH2, MSANTD4, SUCO, RASIP1, BDP1, LIMCH1, ILF3, SKA1, TMEM209, PCNT, DAXX, CCDC88B, MTOR, SPEG,
BRWD1, CAMSAP2, CD22, NFE2L2, TAOK2, BMAL1, CABLES2, MINK1, GLI2, ATP5F1C, SPG11, RAP1A, WNK1, MAP4, SSH1, PITPNM3, MTCL2, ISCU, USP36, SYN1, GEMIN5, INTS3, TAB2, PSD2, UTP25,
ZC3H13, MYO7B, ORC4, CCDC86, MAP7, ABCB1, STK32C, AKAP12, PITPNM2, RPA1, THRAP3, NET1, PDE7A, FGG, FRMD4B, NOLC1, FGD1, TAPT1, ZNF318, SPECC1L, SH2D3C, R3HCC1, SRCAP, DAPK2, ZCCHC24,
CTNND1, NIN, CEP170B, ZFP36L2, EIF4G3, KLC2, GYS1, TRPC1, TTC39A, EPN2, TNNI3, TCAP, PTPN7, TERF2IP, P2RY2, RPL3, NUMB, EDC3, CLK2, KDM3B, SOX5, RBM5, SRSF6, REEP2, SUPT16H,
PHLDB1, PRAM1, DAB2IP, SLC8B1, CLK3, MAPKBP1, ARID5B, HECW1, TMEM100, MICAL3, THOP1, RRAD, EEIG1, DAPK1, SPTAN1, CRK, UQCRC1, SPAG5, RASAL2, CDK17, PPP1R8, KCNN2, SORBS1, TMEM214, DENND5B,
NOP2, KCNN3, PAWR, CDK18, NEB, MLPH, COIL, ZNRF2, SENP2, SP140, KCNB2, PLK1, CIAPIN1, RBM22, RAB18, LRP11, EVL, BCAS3, TTN, TJP3, UBAP2L, RBM12B, GP1BA, KNL1, STK39,
IQGAP3, SPIRE2, KIF13A, GRM7, CARMIL2, ADRA1A, SVIL, NAA35, PIK3R1, CDK13, ARHGAP23, VPS13D, INPP5E, TC2N, MYO18A, DLG5, DRD3, KCNQ5, FAM53B, DTL, RPS17, CENPI, DOCK7, USP8, APOBEC3B,
FASN, PTPN3, PLEKHM3, ZNF337, MTCL1, MTFR1L, STXBP6, SCN7A, PPP1R12C, BRD1, RDX, TASOR2, CCNY, NFATC1, USP40, LHX3, RNF19A, NF1, CERT1, NEK6, SYNE2, IP6K1, APC2, CEP170, RHBDF2,
LRFN1, KIAA1614, SETD2, PRKD1, MEX3C, PRAG1, SOX6, TMCC3, TRA2A, MRE11, CDK9, TRIP12, ZDHHC5, JPH2, RGPD3, SACK1B, EIF3D, ITPKB, PLEC, FOXO3, CARD11, RFFL, PRPF8, CLASP1, POF1B,
TMEM201, PRDM2, JAKMIP1, OSBPL7, ATP5IF1, RASSF1, MICALL1, SOX9, SSH2, ESR1, AMOTL1, JPH1, SRRM1, ADGRG2, ATF1, SNURF, LIMK2, PHLDB2, FAM135A, NRDC, CDC25C, NAV3, TNFAIP2, CAPN1, HSF1,
LSR, RGPD1, CHKB, PFDN4, DLC1, TOR4A, LRRFIP2, USP13, MID1, WDR1, MCOLN2, DENND2B, PARP1, ARHGEF2, RHPN2, EPS8L1, RAPGEF6, RCSD1, MAP7D1, RGPD5, RSBN1, FMNL3, PPP2R5D, MYOF, DENND1C,
PHC2, PABIR1, UBAP1, FRMD8, TESK2, TNS3, OSBPL10, PDLIM5, DOK3, ZFP91, SHROOM3, KCNAB1, BLVRA, PBRM1, MKNK1, PABIR2, TMCC2, SLAIN1, KIF23, CCND1, ATXN3, RRP12, GPR174, PREP, SLC39A7,
ETV5, PIM3, SRRM2, AKAP5, BICC1, RERE, MYRIP, PLIN5, SIPA1, FNDC3B, BRCC3, PIP5K1B, IQGAP2, WASHC2C, EML3, YWHAG, CHL1, LYSMD3, ERBB2, MYO1G, KIF1A, UTP14A, PDE1C, FRYL, KCNAB2,
PDE7B, VPS50, CREBBP, SGO2, ALKBH5, CAVIN3, EXOC1, PFKM, SH3BP4, CEP57, MAPKAP1, MLLT10, RARA, NRIP1, IL9R, TUBGCP2, CFTR, HDAC7, STX12, IKZF1, GTSE1, CRTC3, PRKD2, XIRP1, PDZD7,
ZCCHC17, INCENP, CTDSPL2, FNIP1, HDAC5, RGS18, KIF27, E2F1, PANK2, APC, SHC1, PLEK, GABRB1, TRPV1, ARAP2, BIRC6, PREX1, MID2, DCAF10, EGFR, RALGAPA1, GNA15, ARHGAP15, KCNJ1, RBM28,
CEP131, GFPT1, CLIP1, SENP6, SEMA6C, NOP56, JMJD1C, EP300, PIKFYVE, SELENON, MRPL17, DNAJC21, SKIC2, TRPM2, PROX1, TMEM9B, RIMS3, DBNL, NOL10, DEPDC5, FLNA, CDC42EP4, PLEKHA6, KCNH2, CUEDC1,
ZDHHC8, NCF1, SLC4A2, PIGB, TAOK1, BMPER, RGPD8, TBC1D10C, RBM17, HNRNPC, PPIP5K1, FADD, SSH3, NCAPD3, FAM219A, TRAK2, PITPNB, RHOB, TWIST1, MAST2, KCNK9, GPSM2, MACC1, FCMR, STK11,
EPPK1, PPP1R3D, RIMS1, ETV1, CUL4A, SCLT1, OSBPL11, REEP4, TRPS1, ITPRID2, EZR, VIPAS39, GABRB3, ENDOG, MTMR12, JAKMIP2, SLC4A1, GEM, IGFBP1, YLPM1, FRY, RAP1GAP2, SETD1A, CRYBG1, PTPN22,
NEK3, PATJ, PGAM4, CCNYL1, NAV2, ATOSB, DTX2, STRN3, SF1, HNRNPCL1, ZMYND8, ITSN2, RABEP1, EFS, HNRNPM, RC3H2, CELSR3, KCNK2, ARFGEF1, ECT2, NUP98, FRMPD3, RBSN, PPP1R12A, PNPLA2,
CCR7, SLC14A2, ZMYM4, TBC1D14, TPPP, TFAP2A, PCDH12, PRRC2C, EXOC3L4, SPATS2L, HECTD1, SNTB2, MBP, MISP, TBC1D1, SHANK1, DRD2, REXO2, SAXO6, SNX6, PLIN1, SLC18B1, TRA2B, ITSN1, CDKN1A,
ARHGEF7, HTT, BSDC1, HDAC9, KMT2A, SHROOM4, LURAP1, STX5, BTK, KIF1C, RBBP6, LSM7, XRCC5, LMF2, ATR, GFPT2, EPB41L4A, HUWE1, RPTOR, LNX1, SMTN, GPR15, PHLPP2, NFRKB, RPRD1A,
STARD8, ARAP3, DAZL, NGDN, SCEL, AJM1, NSD3, PLA2G4C, SHTN1, DMWD, CPSF4, TMC5, RICTOR, FAM171B, NOP58, TLN1, E2F7, MYOM2, UBR5, PELI1, NHSL3, PRKDC, USP6NL, SRGAP1, NOAZFP,
ERCC6L, EPB41L3, MACF1, EIF3G, BAHD1, MYCT1, DOP1A, HRH1, FAM199X, RBL2, CX3CR1, SHANK3, DOT1L, SLC8A2, CERK, RGS3, SH3RF3, MAPT, HNRNPA3, MYLK2, MB21D2, PRKD3, ATF4, EDNRA, EI24,
DENND6A, EIF4G1, NCOA6, NEXN, PEX3, HERC4, MTUS1, SPAG9, TMCC1, PRDX3, PRR14L, ZBTB44, PPIP5K2, PIK3R5, UBE2O, TMC6, KANK2, FMNL2, RANBP2, RPH3A, STAT2, MATR3, NCK2, CHMP1A, RPL13,
TIAM1, SRSF10, ZNF609, NSFL1C, PAK6, SP100, HDGFL2, ARHGAP19, MTMR4, MSN
